Organism: Macaca mulatta
Source: Gene Ontology annotations
Aspect: biological process
Further genes annotated only to more specific terms: 412
Evidence codes: IEA electronic annotation

Genes annotated directly (2):
- RAB13 (RAB13, member RAS oncogene family): involved in, IEA
- CDH13 (cadherin 13): involved in, IEA

GO term: localization within membrane
Any process in which a substance or cellular entity, such as a protein complex or organelle, is transported to, and/or maintained in, a specific location within a membrane.
Identifier: GO:0051668
Synonyms: establishment and maintenance of localization in membrane; establishment and maintenance of position in membrane; localisation within membrane; localization to membrane
Parent terms: is a cellular localization
Child terms with annotated genes: nuclear pore localization (5); membrane raft localization (3); protein localization to membrane (230); establishment of protein localization to membrane (160); vesicle-mediated transport to the plasma membrane (117); receptor diffusion trapping (7); ganglioside GM1 transport to membrane (1)
